Organism: Drosophila melanogaster
Source: Gene Ontology annotations
Aspect: cellular component
Evidence codes: IBA biological aspect of ancestor; IDA direct assay; IEA electronic annotation; ISS sequence or structural similarity; NAS non-traceable author statement

Genes annotated directly (29):
- pigs (pickled eggs): colocalizes with, IDA PMID:20150280
- Arpc5 (Actin-related protein 2/3 complex, subunit 5): located in, NAS PMID:11854308; IEA
- Arpc3B (Actin-related protein 2/3 complex, subunit 3B): located in, NAS PMID:11854308
- sn (singed): is active in, IBA | located in, IDA PMID:19592575
- cpa (capping protein alpha): located in, NAS PMID:24788460; IEA
- tsr (twinstar): is active in, IBA | located in, IEA
- Arp2 (Actin-related protein 2): located in, NAS PMID:11854308
- cpb (capping protein beta): located in, NAS PMID:24788460; IEA
- Mlp60A (Muscle LIM protein at 60A): colocalizes with, IDA PMID:8794860
- Tes (Testin): located in, IDA PMID:22355594
- Zasp52 (Z band alternatively spliced PDZ-motif protein 52): located in, IDA PMID:18166658
- Moe (Moesin): colocalizes with, IDA PMID:20519583
- Arpc3A (Actin-related protein 2/3 complex, subunit 3A): located in, NAS PMID:11854308
- Arpc2 (Actin-related protein 2/3 complex, subunit 2): located in, NAS PMID:11854308; IEA
- alpha-Cat (alpha Catenin): located in, IEA
- jar (jaguar): is active in, IBA | located in, IEA
- zip (zipper): located in, IEA
- Arpc1 (Actin-related protein 2/3 complex, subunit 1): located in, NAS PMID:11854308; IEA
- Arpc4 (Actin-related protein 2/3 complex, subunit 4): located in, NAS PMID:11854308; IEA
- cher (cheerio): located in, IDA PMID:10556087
- osp (outspread): is active in, IBA | located in, ISS
- Arp53D (Actin-related protein 53D): is active in, IBA | located in, IDA (part of camera-type eye) PMID:34282725
- M7BP (Myosin-7a binding protein): colocalizes with, IDA PMID:33495456
- CG6873 (uncharacterized protein): is active in, IBA | located in, IEA
- CalpA (Calpain-A): located in, IDA PMID:7929201
- Arp3 (Actin-related protein 3): located in, NAS PMID:11854308
- Mlp84B (Muscle LIM protein at 84B): colocalizes with, IDA PMID:8794860
- Vinc (Vinculin): located in, IEA
- ck (crinkled): colocalizes with, IDA PMID:33495456

Genes annotated directly: is active in, IBA (33):
Act42A, Act57B, Act5C, Act79B, Act87E, Act88F, CG12964, CG13728, CG1674, CG4230, CG5023, Chd64, dachs, didum, f, fliI, Gel, mim, Mp20, Myo10A, Myo28B1, Myo31DF, Myo61F, Myo81F, Myo95E,
Naus, parvin, qua, RhoGAP102A, sti, Svil, Unc-115a, Unc-115b

Genes annotated directly: located in, ISS (4):
CG2113, CG30183, CG3630, ClC-a

Complexes and other annotated entities (3):
- Actin-related protein 2/3 complex, Arpc3B variant: located in, NAS PMID:11854308
- Actin-related protein 2/3 complex, Arpc3A variant: located in, NAS PMID:11854308
- F-actin capping protein complex: located in, NAS PMID:24788460

Further genes annotated to more specific terms (106):
CG33098, Msp300, Prm, shot, Cdep, sals, Asap, Mlc2, Fim, Cad99C, CG45067, Abp1, CG34435, Mhc, Zyx, Mlc1, promL, trp, scra, wkd, Cad74A, CG6891, Synd, stac, bnk,
dia, pod1, GMF, Graf, Mipp1, twf, kug, Tmem214, Sos, sqh, boss, coro, Tm1, Arp1, pico, Rab35, Dred, Lis-1, DCTN4-p62, DCTN3-p24, Pak, WASp, RhoGEF2, shg, wupA,
TpnC25D, kst, DAAM, Zasp67, Pldn, Apc2, CG17237, prom, DCTN2-p50, Shrm, ena, RhoGEF4, CG42319, alpha-Spec, hts, l(2)gl, Acam, Nrg, Mer, lva, flr, blow, capu, chp, pHCl-2,
CG5921, Spn, Actn, Khc, jv, ninaC, up, DCTN5-p25, trpl, Dys, Vrp1, CG9288, Cortactin, Arp10, CG31715, Hip1, Mhcl, DCTN1-p150, beta-Spec, DCTN6-p27, kra, Zasp66, PIP5K59B, Tm2, Cln3,
Cam, dysc, spdi, tmod, Mlc-c, Abi

GO term: actin cytoskeleton
The part of the cytoskeleton (the internal framework of a cell) composed of actin and associated proteins. Includes actin cytoskeleton-associated complexes.
Identifier: GO:0015629
Parent terms: is a cytoskeleton
Child terms with annotated genes: striated muscle thin filament (8); dynactin complex (12); actin filament (28); Arp2/3 protein complex (8); F-actin capping protein complex (3); myosin complex (25); cortical actin cytoskeleton (25); actin filament bundle (14); actomyosin (11); actin-based cell projection (44)
